Abnormal eyelid morphology
Homo sapiens, Human Phenotype Ontology gene annotations

An abnormality of the eyelids.

Identifier: HP:0000492
Synonyms: Abnormality of the eyelid; Abnormality of the eyelids
Parent terms: is a Abnormal ocular adnexa morphology
Child terms with annotated genes: Epicanthus (663); Blepharitis (67); Abnormal eyelash morphology (332); Telecanthus (185); Entropion (32); Ectropion (79); Abnormality of the palpebral fissures (944); Ankyloblepharon (16); Nodular changes affecting the eyelids (30); Dermatochalasis (12); Epiblepharon (7); Aplasia/Hypoplasia of the eyelid (44); Euryblepharon (19); Lagophthalmos (31); Hooded eyelid (10); Palpebral thickening (8); Multiple eyelid margin cysts (1); Palpebral edema (41); Symblepharon (3); Eyelid retraction (1); Abnormal levator palpebrae superioris morphology (6); Corneopalpebral synechiae (1); Multiple eyelid beaded papules (1)
Further genes annotated only to more specific terms: 1422

Genes with this phenotype in their diseases (55):
- FANCM (FA complementation group M): Fanconi anemia (ORPHA:84, occasional)
- COX7B (cytochrome c oxidase subunit 7B): Microphthalmia with linear skin defects syndrome (ORPHA:2556, frequent)
- FANCE (FA complementation group E): Fanconi anemia (ORPHA:84, occasional)
- FANCI (FA complementation group I): Fanconi anemia (ORPHA:84, occasional)
- RREB1 (ras responsive element binding protein 1): 22q11.2 deletion syndrome (ORPHA:567, frequent)
- SLC39A4 (solute carrier family 39 member 4): Acrodermatitis enteropathica (ORPHA:37, very frequent)
- HCCS (holocytochrome c synthase): Microphthalmia with linear skin defects syndrome (ORPHA:2556, frequent)
- VAMP1 (vesicle associated membrane protein 1): Autosomal dominant spastic ataxia type 1 (ORPHA:251282, occasional)
- CHRNG (cholinergic receptor nicotinic gamma subunit): Autosomal recessive multiple pterygium syndrome (ORPHA:2990, frequent)
- FANCG (FA complementation group G): Fanconi anemia (ORPHA:84, occasional)
- FGFR1 (fibroblast growth factor receptor 1): Encephalocraniocutaneous lipomatosis (ORPHA:2396, frequent)
- NAA10 (N-alpha-acetyltransferase 10, NatA catalytic subunit): Ogden syndrome (OMIM:300855)
- ARVCF (ARVCF delta catenin family member): 22q11.2 deletion syndrome (ORPHA:567, frequent)
- HIRA (histone cell cycle regulator): 22q11.2 deletion syndrome (ORPHA:567, frequent)
- CTNND1 (catenin delta 1): Blepharo-cheilo-odontic syndrome (ORPHA:1997, very frequent)
- BRCA1 (BRCA1 DNA repair associated): Fanconi anemia (ORPHA:84, occasional)
- JMJD1C (jumonji domain containing 1C): 22q11.2 deletion syndrome (ORPHA:567, frequent)
- FANCC (FA complementation group C): Fanconi anemia (ORPHA:84, occasional)
- KRAS (KRas proto-oncogene, GTPase): Encephalocraniocutaneous lipomatosis (ORPHA:2396, frequent)
- VPS13B (vacuolar protein sorting 13 homolog B): Cohen syndrome (ORPHA:193, very frequent)
- ERCC4 (ERCC excision repair 4, endonuclease catalytic subunit): Fanconi anemia (ORPHA:84, occasional)
- BRCA2 (BRCA2 DNA repair associated): Fanconi anemia (ORPHA:84, occasional)
- BRIP1 (BRCA1 interacting DNA helicase 1): Fanconi anemia (ORPHA:84, occasional)
- MYH3 (myosin heavy chain 3): Autosomal recessive multiple pterygium syndrome (ORPHA:2990, frequent)
- FANCD2 (FA complementation group D2): Fanconi anemia (ORPHA:84, occasional)
- MAD2L2 (mitotic arrest deficient 2 like 2): Fanconi anemia (ORPHA:84, occasional)
- XRCC2 (X-ray repair cross complementing 2): Fanconi anemia (ORPHA:84, occasional)
- NBN (nibrin): Nijmegen breakage syndrome (ORPHA:647, occasional)
- PALB2 (partner and localizer of BRCA2): Fanconi anemia (ORPHA:84, occasional)
- GP1BB (glycoprotein Ib platelet subunit beta): 22q11.2 deletion syndrome (ORPHA:567, frequent)
- UBE2T (ubiquitin conjugating enzyme E2 T): Fanconi anemia (ORPHA:84, occasional)
- CDH1 (cadherin 1): Blepharo-cheilo-odontic syndrome (ORPHA:1997, very frequent)
- TBX1 (T-box transcription factor 1): 22q11.2 deletion syndrome (ORPHA:567, frequent)
- SLC25A24 (solute carrier family 25 member 24): Gorlin-Chaudhry-Moss syndrome (ORPHA:2095, very frequent)
- FANCF (FA complementation group F): Fanconi anemia (ORPHA:84, occasional)
- CD28 (CD28 molecule): Classic mycosis fungoides (ORPHA:2584, occasional)
- PEX1 (peroxisomal biogenesis factor 1): Deafness-enamel hypoplasia-nail defects syndrome (ORPHA:3220, very frequent)
- TNFRSF1B (TNF receptor superfamily member 1B): Classic mycosis fungoides (ORPHA:2584, occasional)
- CTLA4 (cytotoxic T-lymphocyte associated protein 4): Classic mycosis fungoides (ORPHA:2584, occasional)
- RAD51C (RAD51 paralog C): Fanconi anemia (ORPHA:84, occasional)
- PEX6 (peroxisomal biogenesis factor 6): Deafness-enamel hypoplasia-nail defects syndrome (ORPHA:3220, very frequent)
- FANCB (FA complementation group B): Fanconi anemia (ORPHA:84, occasional)
- FANCL (FA complementation group L): Fanconi anemia (ORPHA:84, occasional)
- CYP27A1 (cytochrome P450 family 27 subfamily A member 1): Cerebrotendinous xanthomatosis (ORPHA:909, occasional)
- MBTPS2 (membrane bound transcription factor peptidase, site 2): Ichthyosis follicularis-alopecia-photophobia syndrome (ORPHA:2273, occasional)
- KIF11 (kinesin family member 11): Microcephaly-chorioretinopathy-lymphedema syndrome (ORPHA:2526, occasional)
- SEC24C (SEC24 homolog C, COPII component): 22q11.2 deletion syndrome (ORPHA:567, frequent)
- FANCA (FA complementation group A): Fanconi anemia (ORPHA:84, occasional)
- UFD1 (ubiquitin recognition factor in ER associated degradation 1): 22q11.2 deletion syndrome (ORPHA:567, frequent)
- FAAP100 (FA core complex associated protein 100): Fanconi anemia (ORPHA:84, occasional)
- NDUFB11 (NADH:ubiquinone oxidoreductase subunit B11): Microphthalmia with linear skin defects syndrome (ORPHA:2556, frequent)
- SLX4 (SLX4 structure-specific endonuclease subunit): Fanconi anemia (ORPHA:84, occasional)
- RFWD3 (ring finger and WD repeat domain 3): Fanconi anemia (ORPHA:84, occasional)
- COMT (catechol-O-methyltransferase): 22q11.2 deletion syndrome (ORPHA:567, frequent)
- RAD51 (RAD51 recombinase): Fanconi anemia (ORPHA:84, occasional)
